Transcription factor: EPAS1 (endothelial PAS domain protein 1)
Species: Homo sapiens
Database: ChEA3 tissue library, urinary
Content: genes co-expressed with the factor in samples of this tissue

Co-expressed genes (300):
APLP2, TMEM127, SPRYD3, LRP10, PLPP1, TGFBR2, RETSAT, NTN4, ITGB5, TIMP3, ENG, NFE2L1, TPRG1L, C6orf89, PXN, ZFYVE1, ZBTB4, FUCA1, SUSD6, HLA-E, TEK, SFXN3, SEC14L1, RAB11FIP5, MAN2B2,
MYO1C, WBP1L, LAMP1, WWP2, CBX7, SH3TC1, TGOLN2, SLC17A5, PTPRB, SLC9A8, ENDOD1, BCL2L1, ATRN, GPR108, PITPNM2, GIMAP8, RETREG2, CD9, PSAP, STAT5A, DAZAP2, TMBIM1, RAB5C, ABHD4, EEIG1,
GJA4, SGK1, TINAGL1, PRKCE, SLC44A2, TNS1, GNS, FAM107A, ASAH1, DPP7, EHD4, CTSA, ESAM, TMEM255B, CRIM1, CTIF, LAMP2, SCNN1A, OSBP, STAT6, ADCY4, GIMAP6, PDE2A, TPP1, CREBL2,
SEMA3G, SERINC3, SLC8B1, CTSH, ZDHHC5, CDC42BPB, SASH1, SLC16A5, JADE2, FAM107B, CDK18, PXDC1, PIP4K2C, ARHGEF15, ENPP2, EHD2, LMO2, EFNA1, CTSB, BCL2L2, ACSS2, TMEM204, ZHX3, IGFBP4, SPNS2,
SDC4, HYAL2, GPRC5C, GLB1, A4GALT, STK32B, CYB5R1, WFS1, EPS8L2, EFCAB14, BCL6, KLF9, ADGRF5, TMT1A, SRPRA, TXNDC11, LRRC32, NR1H2, FLT1, SCAMP2, MBNL2, ARAP3, CYSTM1, PDK4, PCDH1,
STOM, TACC1, CD59, CD34, RAPGEF3, TNFRSF1A, DLL4, EHD3, MARCHF2, ASAP2, CPQ, ACSL1, VDR, TNFSF13, NBR1, APOL3, S1PR1, OGDH, KCTD10, HECTD3, EPB41L1, ACVR1, CPT1A, IGIP, TRIM8,
ENPP5, ADGRG1, NOTCH4, SEL1L, DAB2, TPCN1, GDF15, SERPINB6, DOCK6, RIN2, DHX58, CAT, MAOA, BTD, GNA14, PNPLA6, ARHGDIB, OSTF1, TMBIM6, CTSD, MTUS1, LAMB2, RAPGEF1, SCARF1, NDRG1,
GRINA, PLXND1, SYNPO, ELMO3, MUC1, EXOC3L1, CEACAM1, GIMAP1-GIMAP5, PDIA5, APP, VSIR, RHOB, HADHB, PACSIN2, GNAI2, PALMD, CPPED1, AGFG2, RPS6KA2, GSN, RGS3, ATOSB, KIF3B, EDEM2, TNFSF12,
PBXIP1, ZDHHC9, TNS3, MVP, CASP12, TIMP2, CGNL1, BGN, ACADVL, NCSTN, A2M, NAPA, MGLL, ABHD12, HTRA1, ITM2B, TNFRSF14, CX3CL1, TDRD10, LMBRD1, AC255361.1, ZFAND3, RRAS, GPR150, YPEL5,
SMPD1, TAPBPL, CSGALNACT1, MAP3K11, FRMD3, DNAJC3, PICALM, TMEM214, GRN, LTBR, PTPRM, HDAC11, TGFB1, SNX33, PLEKHA6, PDE8A, ATP2B4, MEF2D, IL6R, ECE1, ADGRL4, ALAD, ZFP36L1, FURIN, SLCO2A1,
MFSD1, MAPKAPK2, ABCF3, STAT3, ABI3, NUCB1, CDC50A, ROBO4, IQSEC2, OPTN, ARRB1, MSN, SLC31A2, ARHGAP31, LRCH1, ERRFI1, ARF3, TMEM150A, VPS39, PLCXD3, CHMP3, SYPL1, PPP1R16B, CNDP2, REEP5,
PPP2R5A, FOSL2, SHROOM4, ATXN1L, ANGPTL2, TTC7A, ELOVL1, ZFYVE28, HERPUD1, FGD5, SLC9A1, MAP3K6, TM9SF1, PDGFB, TOM1, SGSH, TSPAN1, TRIP10, BCL2L10, HLF, PRSS8, ANXA9, CITED2, RAMP3, IGFBP5
